Organism: Rattus norvegicus
Source: Gene Ontology annotations
Aspect: biological process
Evidence codes: ISO sequence orthology

Genes annotated directly (2):
- Mir101a (microRNA 101a): acts upstream of, ISO
- Mir101-2 (microRNA 101-2): acts upstream of, ISO

Further genes annotated to more specific terms (165):
Abcc8, Adamts1, Adgrb1, Adgrb2, Adgrb3, Adrb2, Ago1, Agt, Aimp1, Alox5, Amot, Angpt2, Angpt4, Angptl7, Apoh, Atf2, Atp2b4, Ccl2, Ccn6, Ccr2, Cd160, Cd36, Cd36l1, Cldn5, Cnmd,
Col4a2, Col4a3, Creb3l1, Crhr2, Ctnnb1, Ctnnd1, Cx3cr1, Cxcl10, Cxcr3, Dab2ip, Dcn, E2f2, Ecscr, Efna3, Emilin1, Epha2, Epn1, Epn2, Faslg, Fbln5, Flt1, Foxc1, Foxj2, Foxo4, Fyn,
Gadd45a, Gpr4, Gtf2i, Hgs, Hhex, Hoxa5, Hrg, Hrgl1, Il17f, Ism1, Klf2, Klf4, Krit1, Lif, LOC134486712, Mecp2, Minar1, Mir106a, Mir106b, Mir125a, Mir125b1, Mir125b2, Mir137, Mir138-1, Mir138-2,
Mir143, Mir145, Mir146a, Mir15b, Mir16-2, Mir17, Mir185, Mir18a, Mir193, Mir19a, Mir200b, Mir205, Mir20a, Mir20b, Mir21, Mir212, Mir214, Mir217, Mir221, Mir222, Mir24-1, Mir24-2, Mir29a, Mir30b, Mir30c1,
Mir30c2, Mir30e, Mir322, Mir322-2, Mir34a, Mir361, Mir375, Mir377, Mir503, Mir503-2, Mir92a1, Mir92a2, Naxe, Nf1, Ngfr, Optc, Pde3b, Pf4, Pgk1, Pik3cb, Plk2, Pml, Pparg, Ptger4, Ptn,
Ptpn6, Ptprm, Qki, Rela, Rgcc, Rock1, Rock2, RT1-M3-1, Sars1, Sema3e, Sema4a, Sema6a, Serpina3c, Serpine1, Serpinf1, Sh2b3, Shc1, Slc12a2, Sparc, Spred1, Spry2, Stab1, Stard13, Stat1, Stat4,
Sulf1, Synj2bp, Tafa5, Tcf4, Tek, Tgfb2, Thbs1, Thbs2, Thbs4, Tie1, Tnf, Tnmd, Vash1, Wnt4, Zfp354c

GO term: negative regulation of vasculature development
Any process that stops, prevents or reduces the frequency, rate or extent of vasculature development.
Identifier: GO:1901343
Synonyms: down regulation of vasculature development; down-regulation of vasculature development; downregulation of vasculature development
Parent terms: is a negative regulation of developmental process; is a negative regulation of multicellular organismal process; is a regulation of vasculature development
Regulates: negatively regulates vasculature development
Child terms with annotated genes: negative regulation of vasculature development involved in avascular cornea development in camera-type eye (1); negative regulation of blood vessel morphogenesis (164)
